glycerol ether metabolic process
Homo sapiens, Harmonizome dataset GO Biological Process Annotations

The chemical reactions and pathways involving glycerol ethers, any anhydride formed between two organic hydroxy compounds, one of which is glycerol. (Gene Ontology, GO_0006662)

Link: http://amigo.geneontology.org/amigo/term/GO:0006662
Set type: biological process
Association: gene-biological process associations from curated gene annotations
Measurement: association by literature curation

Genes (12):
- AGMO (alkylglycerol monooxygenase)
- AGPS (alkylglycerone phosphate synthase)
- FAR1 (fatty acyl-CoA reductase 1)
- FAR2 (fatty acyl-CoA reductase 2)
- GNPAT (glyceronephosphate O-acyltransferase)
- PEX7 (peroxisomal biogenesis factor 7)
- TMEM86B (transmembrane protein 86B)
- TXN (thioredoxin)
- TXN2 (thioredoxin 2)
- TXNDC2 (thioredoxin domain containing 2)
- TXNDC8 (thioredoxin domain containing 8)
- TXNL1 (thioredoxin like 1)
